transient neonatal diabetes mellitus 2
Danio rerio, Alliance of Genome Resources disease annotations

A transient neonatal diabetes mellitus that has material basis in heterozygous mutation in the ABCC8 gene on chromosome 11p15.

Identifier: DOID:0061174
Synonyms: TNDM2
Parent terms: is a autosomal dominant disease; is a transient neonatal diabetes mellitus
Evidence codes: IEA electronic annotation

Associated genes (2):
- abcc8b (ATP binding cassette subfamily C member 8b): implicated via orthology, IEA based on ABCC8 (Hsa)
- abcc8 (ATP binding cassette subfamily C member 8): implicated via orthology, IEA based on ABCC8 (Hsa)
